Organism: Gallus gallus
Source: Gene Ontology annotations
Aspect: biological process
Evidence codes: IEA electronic annotation

Genes annotated directly (1):
- POGLUT1 (protein O-glucosyltransferase 1): involved in, IEA

Further genes annotated to more specific terms (40):
A0A1D5P9Q8, A0A8V0XQM5, A0A8V0Z1U8, B3GALT6, B3GAT1, B3GAT1L, B3GAT3, CHPF, CHPF2, CHST12, CHST13, CHST3, CHST7, CHSY1, CHSY3, CSGALNACT1, CSGALNACT2, DSE, EXT1, EXT2, EXTL1, EXTL3, GLCE, HS2ST1, HS3ST1,
HS3ST1L, HS3ST3A1, HS3ST4, HS3ST5, HS3ST6, HS6ST1, HS6ST2, NDST1, NDST2, NDST3, NDST4, SLC35B2, UGDH, XYLT1, XYLT2

GO term: protein O-linked glycosylation via xylose
A glycoprotein biosynthetic process starting with the covalent linkage of a xylose via a beta-glycosidic bond to the oxygen atom of a serine or a threonine side chain in a protein, which can be further elongated with the sequential addition of sugar units resulting in the formation of a protein O-linked glycan.
Identifier: GO:0180064
Parent terms: is a protein O-linked glycosylation
Child terms with annotated genes: heparan sulfate proteoglycan biosynthetic process (24); heparin proteoglycan biosynthetic process (1); chondroitin sulfate proteoglycan biosynthetic process (19); dermatan sulfate proteoglycan biosynthetic process (4)
